Compounds and their targets, DGIdb
Organism: Homo sapiens

GDC0310: SCN9A (TTD)
Benzene sulfonamide derivative 11: SCN9A (TTD)
Benzene sulfonamide derivative 12: SCN9A (TTD)
Cyclopropyl-spiro piperidine derivative 2: SCN9A (TTD)
Tarizine derivative 1: SCN9A (TTD)
NAV 1.7 BLOCKER: SCN9A (TdgClinicalTrial)
RG6029: SCN9A (blocker; ChEMBL)
AZD3161: SCN9A (blocker; ChEMBL)
XEN403: SCN9A (blocker; ChEMBL)
VIXOTRIGINE: SCN9A (blocker; ChEMBL, GuideToPharmacology, TTD); XK (TTD)
RG7893: SCN9A (blocker; ChEMBL, TTD)
PF-05089771: SCN9A (blocker; ChEMBL, TTD)
DSP-2230: SCN9A (blocker; ChEMBL, TTD); SCN10A (blocker; ChEMBL, TTD)
XEN907: SCN9A (blocker; GuideToPharmacology)
PYRROLOPYRIMIDINE 48 [PMID: 22318156]: SCN9A (blocker; GuideToPharmacology)
ABBV-318: SCN9A (blocker; GuideToPharmacology); SCN10A (blocker; GuideToPharmacology)
DS-1971A: SCN9A (inhibitor; GuideToPharmacology)
N-ME-AMINOPYRIMIDINONE 9: SCN9A (inhibitor; GuideToPharmacology)
Insulins And Analogues: SCNN1B (PharmGKB)
FARGLITAZAR: SCNN1B (PharmGKB); PPARG (agonist; ChEMBL, GuideToPharmacology); PPARA (agonist; GuideToPharmacology)
IDREVLORIDE: SCNN1B (blocker; ChEMBL); SCNN1A (blocker; ChEMBL); SCNN1G (blocker; ChEMBL)
SECRETIN SYNTHETIC PORCINE: SCTR (agonist; ChEMBL)
SECRETIN HUMAN, SYNTHETIC: SCTR (agonist; ChEMBL, GuideToPharmacology, TdgClinicalTrial)
[(CH2NH)4,5]SECRETIN: SCTR (inhibitor; GuideToPharmacology)
P54: SCYL1 (TTD)
CART-138 cells: SDC1 (TTD)
CD138 CAR T cells: SDC1 (TTD)
CAR138 T Cells: SDC1 (TTD)
CAR-T cells targeting CD138: SDC1 (TTD)
INDATUXIMAB RAVTANSINE: SDC1 (binder; ChEMBL, TTD)
SIALYL LEWIS X: SELE (DTC)
CDP-850: SELE (inhibitor; ChEMBL)
UPROLESELAN: SELE (inhibitor; ChEMBL, GuideToPharmacology, TTD)
BIMOSIAMOSE: SELE (inhibitor; ChEMBL, TTD, TdgClinicalTrial); SELP (inhibitor; ChEMBL, GuideToPharmacology, TdgClinicalTrial); SELL (inhibitor; ChEMBL, TdgClinicalTrial)
SMART ANTI-L-SELECTIN: SELL (TdgClinicalTrial)
ASELIZUMAB: SELL (inhibitor; ChEMBL)
SELECTIN P LIGAND: SELP (GuideToPharmacology)
PSI-697: SELP (TTD)
CY-1503: SELP (TTD); SELE (TTD)
RPSGL-IG: SELP (TTD, TdgClinicalTrial)
